# mitochondrion to lysosome vesicle-mediated transport

Organism: Homo sapiens
Source: Gene Ontology annotations
Aspect: biological process
Evidence codes: IDA direct assay; IMP mutant phenotype

Vesicle-mediated transport of cargo from the mitochondrion to the lysosome, mediated by a mitochondrion-derived vesicle.

Genes annotated directly (3):
- PINK1 (PTEN induced kinase 1): involved in, IMP (part of regulation of cellular response to oxidative stress) PMID:24446486
- PRKN (parkin RBR E3 ubiquitin protein ligase): involved in, IDA (part of regulation of cellular response to oxidative stress) PMID:24446486
- VPS35 (VPS35 retromer complex component): involved in, IMP (has input DNM1L) PMID:26618722

Identifier: GO:0099074
Synonyms: mitochondrion to lysosome transport
Parent terms: is a mitochondrial transport; is a lysosomal transport; is a mitochondrion-derived vesicle mediated transport
